Organism: Danio rerio
Source: FishEnrichr library GO Biological Process 2018
Set type: genes annotated to a Gene Ontology biological process

Genes (10):
- csf3a (colony stimulating factor 3 (granulocyte) a)
- csf3b (colony stimulating factor 3 (granulocyte) b)
- csf3r (colony stimulating factor 3 receptor)
- myd88 (MYD88 innate immune signal transduction adaptor)
- nelfb (negative elongation factor complex member B)
- nelfe (negative elongation factor complex member E)
- stat5a (signal transducer and activator of transcription 5a)
- supt5h (SPT5 homolog, DSIF elongation factor subunit)
- tlr4bb (toll-like receptor 4b, duplicate b)
- tnfrsf1b (tumor necrosis factor receptor superfamily, member 1B)

Gene list: positive regulation of hemopoiesis (GO:1903708)
